PMC6714804-JVI.00714-19-sd003.xlsx-M41 Vs Mock TL down-Unnamed 1
Homo sapiens, Enrichr library Rummagene signatures

Study: PMC6714804
Set type: gene sets mined from supplementary tables of open-access papers
Resource: https://rummagene.com/

Labelled down (97):
- RPL31 (ribosomal protein L31)
- PCDH9 (protocadherin 9)
- PFKFB3 (6-phosphofructo-2-kinase/fructose-2,6-biphosphatase 3)
- IRF7 (interferon regulatory factor 7)
- ELF3 (E74 like ETS transcription factor 3)
- MED14 (mediator complex subunit 14)
- NPC1 (NPC intracellular cholesterol transporter 1)
- HIVEP2 (HIVEP zinc finger 2)
- CASKIN2 (CASK interacting protein 2)
- PACSIN3 (protein kinase C and casein kinase substrate in neurons 3)
- KLHL21 (kelch like family member 21)
- SARAF (store-operated calcium entry associated regulatory factor)
- NRIP1 (nuclear receptor interacting protein 1)
- IL13RA1 (interleukin 13 receptor subunit alpha 1)
- ARPC1A (actin related protein 2/3 complex subunit 1A)
- TTC3 (tetratricopeptide repeat domain 3)
- RPS3A (ribosomal protein S3A)
- PRICKLE1 (prickle planar cell polarity protein 1)
- CNBP (CCHC-type zinc finger nucleic acid binding protein)
- YWHAZ (tyrosine 3-monooxygenase/tryptophan 5-monooxygenase activation protein zeta)
- IL17RA (interleukin 17 receptor A)
- HSPA8 (heat shock protein family A (Hsp70) member 8)
- ARRDC1 (arrestin domain containing 1)
- KANSL1L (KAT8 regulatory NSL complex subunit 1 like)
- CSRP2 (cysteine and glycine rich protein 2)
- KRT14 (keratin 14)
- SDC4 (syndecan 4)
- PSME4 (proteasome activator subunit 4)
- RB1CC1 (RB1 inducible coiled-coil 1)
- RBM6 (RNA binding motif protein 6)
- PIK3AP1 (phosphoinositide-3-kinase adaptor protein 1)
- PKD1 (polycystin 1, transient receptor potential channel interacting)
- DLL1 (delta like canonical Notch ligand 1)
- TIPARP (TCDD inducible poly(ADP-ribose) polymerase)
- ADAMTS1 (ADAM metallopeptidase with thrombospondin type 1 motif 1)
- RPS19 (ribosomal protein S19)
- RNF213 (ring finger protein 213)
- MPDZ (multiple PDZ domain crumbs cell polarity complex component)
- TRAFD1 (TRAF-type zinc finger domain containing 1)
- DENND3 (DENN domain containing 3)
- CDH17 (cadherin 17)
- ZC3H12A (zinc finger CCCH-type containing 12A)
- HERC1 (HECT and RLD domain containing E3 ubiquitin protein ligase family member 1)
- HERPUD1 (homocysteine inducible ER protein with ubiquitin like domain 1)
- TRAF3 (TNF receptor associated factor 3)
- PRDX1 (peroxiredoxin 1)
- BIRC2 (baculoviral IAP repeat containing 2)
- ZBTB17 (zinc finger and BTB domain containing 17)
- IVNS1ABP (influenza virus NS1A binding protein)
- ARRDC3 (arrestin domain containing 3)
- ARFGEF1 (ARF guanine nucleotide exchange factor 1)
- CKB (creatine kinase B)
- ATP13A1 (ATPase 13A1)
- HSP90AA1 (heat shock protein 90 alpha family class A member 1)
- HECTD1 (HECT domain E3 ubiquitin protein ligase 1)
- NIPAL3 (NIPA like domain containing 3)
- COG7 (component of oligomeric golgi complex 7)
- RBM39 (RNA binding motif protein 39)
- UBE2J2 (ubiquitin conjugating enzyme E2 J2)
- FYCO1 (FYVE and coiled-coil domain autophagy adaptor 1)
- USP34 (ubiquitin specific peptidase 34)
- SETBP1 (SET binding protein 1)
- PNPLA2 (patatin like domain 2, triacylglycerol lipase)
- PELI1 (pellino E3 ubiquitin protein ligase 1)
- HSP90AA4P (heat shock protein 90 alpha family class A member 4, pseudogene)
- KLF6 (KLF transcription factor 6)
- FRYL (FRY like transcription coactivator)
- HECTD4 (HECT domain E3 ubiquitin protein ligase 4)
- BAG3 (BAG cochaperone 3)
- EXOC3 (exocyst complex component 3)
- POLR1A (RNA polymerase I subunit A)
- TNFAIP3 (TNF alpha induced protein 3)
- MYLIP (myosin regulatory light chain interacting protein)
- ELL (elongation factor for RNA polymerase II)
- DENND4A (DENN domain containing 4A)
- REL (REL proto-oncogene, NF-kB subunit)
- PKD2 (polycystin 2, transient receptor potential cation channel)
- ADAMTSL2 (ADAMTS like 2)
- ZBTB20 (zinc finger and BTB domain containing 20)
- UBQLN1 (ubiquilin 1)
- ELF1 (E74 like ETS transcription factor 1)
- GADD45B (growth arrest and DNA damage inducible beta)
- GAPVD1 (GTPase activating protein and VPS9 domains 1)
- ABL1 (ABL proto-oncogene 1, non-receptor tyrosine kinase)
- EFR3B (EFR3 homolog B)
- KDM3B (lysine demethylase 3B)
- EIF5 (eukaryotic translation initiation factor 5)
- ATG2B (autophagy related 2B)
- RPL37 (ribosomal protein L37)
- DUSP8 (dual specificity phosphatase 8)
- PCNX1 (pecanex 1)
- EEPD1 (endonuclease/exonuclease/phosphatase family domain containing 1)
- AP1G1 (adaptor related protein complex 1 subunit gamma 1)
- IL6 (interleukin 6)
- VIRMA (vir like m6A methyltransferase associated)
- TXNRD1 (thioredoxin reductase 1)
- SERINC2 (serine incorporator 2)
